# prediabetes syndrome

Organism: Rattus norvegicus
Source: Rat Genome Database disease ontology annotations
Evidence codes: IEP expression pattern; ISO sequence orthology

A glucose metabolism disease that is characterized by blood glucose levels are high, but not high enough to be classified as type 2 diabetes.

Genes annotated directly (18):
- Ucp3 (uncoupling protein 3): IEP PMID:12659879; ISO PMID:17587402
- Mfn2 (mitofusin 2): IEP PMID:27521417
- Ppargc1a (PPARG coactivator 1 alpha): IEP PMID:24361842
- Pdx1 (pancreatic and duodenal homeobox 1): ISO PMID:17673521
- Ccr2 (C-C motif chemokine receptor 2): ISO PMID:18096169
- Ucp1 (uncoupling protein 1): IEP PMID:12659879
- RT1-Da (RT1 class II, locus Da): IEP PMID:3142800
- Slc4a8 (solute carrier family 4 member 8): IEP PMID:24105628
- Sirt3 (sirtuin 3): IEP PMID:24361842
- Il15 (interleukin 15): ISO PMID:11832994
- Ptprn2 (protein tyrosine phosphatase, receptor type N2): ISO PMID:15004204
- Kcnj11 (potassium inwardly-rectifying channel, subfamily J, member 11): IEP PMID:18001323
- Relb (RELB proto-oncogene, NF-kB subunit): IEP PMID:10630383
- Slc4a2 (solute carrier family 4 member 2): IEP PMID:24105628
- Agt (angiotensinogen): IEP PMID:23322513
- Gcg (glucagon): ISO PMID:19654434
- Calca (calcitonin-related polypeptide alpha): IEP PMID:19152794
- Il6 (interleukin 6): ISO PMID:19442860

Identifier: DOID:11716
Synonyms: prediabetes; prediabetic state; prediabetic states
Parent terms: is a glucose metabolism disease; is a diabetes mellitus
